adherens junction organization
Homo sapiens, Harmonizome dataset GO Biological Process Annotations 2023

A process that is carried out at the cellular level which results in the assembly, arrangement of constituent parts, or disassembly of an adherens junction. An adherens junction is a cell junction at which the cytoplasmic face of the plasma membrane is attached to actin filaments. (Gene Ontology, GO_0034332)

Link: http://amigo.geneontology.org/amigo/term/GO_0034332
Set type: biological process
Association: gene-biological process associations from curated gene annotations
Measurement: association by literature curation

Genes (36):
- VCL (vinculin)
- CDH1 (cadherin 1)
- RAMP2 (receptor activity modifying protein 2)
- CDH15 (cadherin 15)
- CDHR3 (cadherin related family member 3)
- CDH6 (cadherin 6)
- CDH12 (cadherin 12)
- CDH10 (cadherin 10)
- CDH13 (cadherin 13)
- CDH3 (cadherin 3)
- CDH7 (cadherin 7)
- TJP1 (tight junction protein 1)
- CDH17 (cadherin 17)
- JAM3 (junctional adhesion molecule 3)
- PAK2 (p21 (RAC1) activated kinase 2)
- CDH11 (cadherin 11)
- CDH8 (cadherin 8)
- CDH4 (cadherin 4)
- FERMT2 (FERM domain containing kindlin 2)
- DCHS1 (dachsous cadherin-related 1)
- MTSS1 (MTSS I-BAR domain containing 1)
- CSK (C-terminal Src kinase)
- CDH26 (cadherin 26)
- CDH2 (cadherin 2)
- ACTB (actin beta)
- CDH5 (cadherin 5)
- CDH18 (cadherin 18)
- PCDHGB4 (protocadherin gamma subfamily B, 4)
- PIP5K1C (phosphatidylinositol-4-phosphate 5-kinase type 1 gamma)
- ZNF703 (zinc finger protein 703)
- INAVA (innate immunity activator)
- CTNNB1 (catenin beta 1)
- CDH22 (cadherin 22)
- CDH9 (cadherin 9)
- SMAD7 (SMAD family member 7)
- TBCD (tubulin folding cofactor D)
